# GOBP_SOMATIC_DIVERSIFICATION_OF_IMMUNE_RECEPTORS_VIA_SOMATIC_MUTATION

Organism: Homo sapiens
Source: MSigDB 2026.2.Hs, GO biological process

somatic diversification of immune receptors via somatic mutation

Members (10):
MCM3AP, POLQ, MLH1, AICDA, MSH6, REV1, HMCES, PMS2, SAMHD1, POLL

Exact source: GO:0002566
